# HIPK1 (homeodomain interacting protein kinase 1)

Organism: Homo sapiens
Source: KEA3, Cheng.PPI library
Content: binding partners compiled by Cheng and colleagues

Interacting proteins (12):
- DAXX (death domain associated protein)
- GLUL (glutamate-ammonia ligase)
- HOXD4 (homeobox D4)
- NKX2-5 (NK2 homeobox 5)
- PRPF40A (pre-mRNA processing factor 40A)
- RASSF5 (Ras association domain family member 5)
- RUNX1 (RUNX family transcription factor 1)
- SIAH1 (siah E3 ubiquitin protein ligase 1)
- SKIL (SKI like proto-oncogene)
- SNIP1 (Smad nuclear interacting protein 1)
- TP53 (tumor protein p53)
- UBE2I (ubiquitin conjugating enzyme E2 I)
